TG(24:1(15Z)/22:5(7Z,10Z,13Z,16Z,19Z)/20:5(5Z,8Z,11Z,14Z,17Z))
Homo sapiens, Harmonizome dataset HMDB Metabolites of Enzymes

Link: http://www.hmdb.ca/metabolites/HMDB52361
Set type: metabolite
Association: protein-metabolite associations by manual literature curation
Measurement: association by literature curation

Genes (34):
- CETP (cholesteryl ester transfer protein)
- MOGAT3 (monoacylglycerol O-acyltransferase 3)
- CEL (carboxyl ester lipase)
- APOB (apolipoprotein B)
- CPT1A (carnitine palmitoyltransferase 1A)
- CPT2 (carnitine palmitoyltransferase 2)
- PNLIP (pancreatic lipase)
- DGAT1 (diacylglycerol O-acyltransferase 1)
- APOA4 (apolipoprotein A4)
- MOGAT1 (monoacylglycerol O-acyltransferase 1)
- APOA1 (apolipoprotein A1)
- PNLIPRP1 (pancreatic lipase related protein 1)
- CPT1B (carnitine palmitoyltransferase 1B)
- DGAT2 (diacylglycerol O-acyltransferase 2)
- P4HB (prolyl 4-hydroxylase subunit beta)
- PNLIPRP2 (pancreatic lipase related protein 2 (gene/pseudogene))
- MTTP (microsomal triglyceride transfer protein)
- LIPG (lipase G, endothelial type)
- CES1 (carboxylesterase 1)
- PNPLA4 (patatin like domain 4, phospholipase and triacylglycerol lipase)
- LPL (lipoprotein lipase)
- APOC3 (apolipoprotein C3)
- LIPC (lipase C, hepatic type)
- LIPF (lipase F, gastric type)
- MOGAT2 (monoacylglycerol O-acyltransferase 2)
- PLB1 (phospholipase B1)
- LIPA (lipase A, lysosomal acid type)
- PNPLA3 (patatin like domain 3, 1-acylglycerol-3-phosphate O-acyltransferase)
- APOA5 (apolipoprotein A5)
- SLC27A1 (solute carrier family 27 member 1)
- MGLL (monoglyceride lipase)
- CD36 (CD36 molecule (CD36 blood group))
- APOE (apolipoprotein E)
- LIPE (lipase E, hormone sensitive type)
